Organism: Homo sapiens
Source: Enrichr library Rummagene transcription factors
Set type: gene sets mined from supplementary tables of open-access papers
Resource: https://rummagene.com/

Genes (389):
ALAS2 ZNF718 KIR2DL3 TMEM14C ETV4 KIR2DS5 RRP12 CCL4L1 NOMO3 RANBP2 KRTAP10-8 GGCX CTDSP2 ITGAE DNLZ LIMD1 TMEM14B SLC25A5 KIR2DL2 CD200R1L CFAP54 FCGR3A LILRA4 PDE4DIP FAHD2A
ZNF467 FAHD2B SH3BP4 OR6C74 DSPP KRTAP10-2 NMU PTP4A3 ZNF490 ZNF205 OR2T4 BAHD1 OR2A42 NOMO1 CILP2 SIRPG MUC2 PEAR1 OR2A1 KRTAP10-5 DSCAML1 MAVS CDH8 RAET1L MYO15A
SDHA PRSS1 XPO6 CCDC8 EEF1A2 RHPN2 BCAM STRIP2 GYPB BCL9 SIGLEC1 SLC27A1 LAMA4 LAMTOR5 KRTAP10-9 MEIS1 JCAD CD200R1 ARHGEF26 EPHA2 NUTM2B CHST15 MYRIP TAS2R36 CHRNB3
MOCOS KIR3DL3 ACE2 KHNYN FMNL1 ZNF716 RFPL2 KIR2DS3 CLCNKA TCHH CEP164 TFEB TAS2R31 UPK3A RAET1G PRDM9 USP36 QRFPR ODF1 ST8SIA2 CDHR5 SNX18 ATXN3 SCGB1C1 EPHA10
ODC1 L3MBTL1 KRTAP10-1 HDAC5 SUSD2 SFSWAP RRP1 SLFN13 SYNE1 TAF1C ZNF728 DIP2A KIR2DL5B DISP3 SRRT NCOR1 NOXA1 NUTM2D KIR2DS4 CYP4F3 KRTAP10-4 CDC27 WWC1 TMPRSS5 MPP2
PRSS3P2 ZNF732 CCL4L2 KIR2DS1 LILRB1 MLLT6 SBSPON KIR3DS1 ABLIM2 MYO18B ALCAM COLEC12 ACOT4 NUTM2F CELSR2 WDR37 AHNAK2 HOXB6 IFITM5 PLIN4 OR8B2 GLIS1 MUC5B OR5H8 TROAP
ZNF324 PSD3 RHPN2P1 PHF14 RFPL4AL1 ZNF117 SMR3A RFPL1 NOMO2 CTBP2 RFPL4A B3GALT4 KIR2DS2 CFTR MAP1B OR8B3 STEAP1B TAS2R20 TAS2R43 AOAH SAMD4B OR2T5 LAMA5 TTN NTN4
FRG1 CUL9 UNC13D COL12A1 KRTAP12-3 TMEM120A ZNF324B FCGR3B GOLGA1 BSN KIR2DP1 TGFB3 AP3D1 SLC4A1 INSC LILRA1 NRIP2 GDPD4 ACACA AFG1L EVPL OTUD7B PAPOLG CLCNKB DNASE1
GPRIN3 MIER1 RBMXL2 PTPN21 CYP2A6 GRHL2 LZTS2 GHSR FRG2C ADSS1 KRTAP10-10 MYBPC1 GPN2 MUC16 BCLAF1 KIR3DL1 PRSS2 ZNF595 FETUB ERICH6B PCDHA3 DMXL1 TAS2R19 NYAP1 RECQL4
RHBDD3 KIR2DL1 ABCB1 PCNX3 KMT5A DDR1 FAM185A TMEM14DP WDR6 KRTAP10-6 LILRB2 PRSS3 PDXDC1 KIR2DL4 COL11A2 OR13C9 PABPC3 CYP2A13 MDC1 RPS6KC1 MAN2B1 SVIL TPSAB1 ALAS1 MAMDC4
NPAS3 CWH43 RNASEH2A CHD3 MTERF3 SALL1 OR11L1 OR2T29 UPK3BL1 SNED1 AKAP9 LILRA3 NLRP6 EIF4G1 ABCA7 TTLL12 BMP8A PLA2G3 KCNJ18 TAS2R33 COL20A1 LAMA1 HRNR NYAP2 DIPK1C
RFPL3 HPCA ZNF90 CCL4 PDXDC2P ADGRG2 KRTAP10-11 DISP1 HIF1AN SAXO6 LILRA6 PARP4 RPUSD4 EFHC2 OR5H2 MAGEC2 NUTM2E LILRB5 GRIPAP1 FRG2 ZNF708 DCHS1 TMEM14EP CYP2A7 NUTM2G
NUTM2A TAS2R45 ZNF726 PRDM7 CTSF HPDL PABPC1 STEAP1 MVP OR5H15 GOPC KIR3DL2 BRD10 FRG2B IQCN TNRC6B GPRIN2 TAS2R50 TAS2R46 LILRA2 KCNJ12 ZNF45 ADAMTS18 STRN KRTAP10-3
SECTM1 ZNF267 RRP1B COL26A1 GASK1B MAP4K5 MTCH2 OR5H1 USP2 TEKT4 PIH1D1 POU3F4 IGSF3 IL33R KIR2DL5A SIGLEC24P CYB5D2 OR5L2 PNN JKAMP CEP350 TTC21B TPSB2 SIRPB1 RP1L1
SIGLECL1 PPL ALPP ZNF438 DLGAP3 BLM ZNF683 GYPA SLFN11 HMGXB3 TAS2R30 CBX6 SLC6A7 CNOT4 MDGA2 ATN1 BMP8B RYR1 KRTAP10-12 POMGNT1 ZNF236 TBC1D9B GSE1 PTF1A CALML5
CRP ALPG GYPE KRTAP12-2 SCGB1C2 OR5L1 RNPC3 RAET1E ALPI SACS ABCC5 FAM110D KIR3DP1 HS6ST1

Set: PMC7794364-41540 2020 161 MOESM3 ESM.xlsx-U87MG Unique - PPH2 predictions-Gene Sym SMAD9
Study: PMC7794364
